Organism: Homo sapiens
Source: Harmonizome
Sets of proteins targeted by drugs by manual literature curation

2'-deoxyuridylic acid: TYMS
AST-120: LPL
Amsacrine: ABCB1, CYP2D6, KCNH2, TOP2A
Amantadine: DDC, DRD2, GRIN3A, MAOB, SLC22A1, SLC22A2
  A member of the class of adamantanes that is used as an antiviral and antiparkinson drug. (Chemical Entities of Biological Interest Ontology, CHEBI_2618)
Magnesium Sulfate: CACNA1C, CACNA1S, CACNA2D1, CACNB1, CACNB2, CACNG1
  A magnesium salt having sulfate as the counterion. (Chemical Entities of Biological Interest Ontology, CHEBI_32599)
Fx-1006A: TTR
3-Indolebutyric Acid: B2M, HLA-A, TRAC, TRBC1
N-[4-Hydroxymethyl-Cyclohexan-6-Yl-1,2,3-Triol]-4,6-Dideoxy-4-Aminoglucopyranoside: AMY2A, AMY2B
INS 316: P2RY2
4-Methylimidazole: CA2, CA5A, MB
  Imidazole substituted at position 4 by a methyl group. (Chemical Entities of Biological Interest Ontology, CHEBI_40035)
AZD 3355: TP53
Capecitabine: CDA, CES1, DPYD, TYMP, TYMS
Diminazene: PRDX5, PRSS1
  A triazene derivative that is triazene in which each of the terminal nitrogens is substituted by a 4-carbamimidoylphenyl group. (Chemical Entities of Biological Interest Ontology, CHEBI_81724)
N5-Iminoethyl-L-Ornithine: NOS3
Trihexyphenidyl: CHRM1, CHRM2, CHRM3, CHRM4, CHRM5
Lomefloxacin: ABCC2, SLC22A5, TOP2A
Mitomycin: ABCB1, POR
Gadopentetate dimeglumine: PGD
Dithioerythritol: TK1
  The meso-diastereomer of 1,4-dimercaptobutane-2,3-diol; a sulfur-containing sugar derived from the monosaccharide erythrose; and an epimer of dithiothreitol. (Chemical Entities of Biological Interest Ontology, CHEBI_17456)
Ruxolitinib: JAK1, JAK2
EM-1745: HSD17B1
D-Eritadenine: AHCY
(3r)-4-(P-Toluenesulfonyl)-1,4-Thiazane-3-Carboxylicacid-L-Leucine: FKBP1A
2,6-dibromo-4-phenoxyphenol: TTR
2-chloro-5-[(1S)-1-hydroxy-3-oxo-2H-isoindol-1-yl]benzenesulfonamide: CA2
3-(2-Aminoethyl)-4-(Aminomethyl)Heptanedioic Acid: ALAD
Mebendazole: ABCB1, CYP1A1, TUBA1A, TUBB4B
  A carbamate ester that is methyl 1H-benzimidazol-2-ylcarbamate substituted by a benzoyl group at position 5. (Chemical Entities of Biological Interest Ontology, CHEBI_6704)
Ethinamate: CA1, CA2
Ranolazine: CYP2D6, CYP3A4, SCN5A, SCN9A
Halofuginone: COL1A1, MMP2

Collection: DrugBank Drug Targets
